CLEC4D (Homo sapiens): relations recorded in curated interaction databases

CLEC4D interacts with AARS1 (BioGRID) [PMID 34709727]; ACBD3 (BioGRID) [PMID 34709727]; ACSL3 (BioGRID) [PMID 34709727]; ACTBL2 (BioGRID) [PMID 34709727]; ACTN1 (BioGRID) [PMID 34709727]; ACTN2 (IntAct/BioGRID) [PMID 25910212]; ACTN4 (BioGRID) [PMID 34709727]; ACTR2 (BioGRID) [PMID 34709727]; ACTR3 (BioGRID) [PMID 34709727]; AHSG (BioGRID) [PMID 34709727]; AIF1L (BioGRID) [PMID 34709727]; AIMP1 (BioGRID) [PMID 34709727]; ANKLE2 (BioGRID) [PMID 34709727]; ANKRD46 (IntAct/BioGRID) [PMID 32296183]; ANO6 (BioGRID) [PMID 34709727]; ANXA5 (BioGRID) [PMID 34709727]; APP (BioGRID) [PMID 34709727]; APRT (BioGRID) [PMID 34709727]; ARF6 (BioGRID) [PMID 34709727]; ARPC1A (BioGRID) [PMID 34709727]; ARPC2 (BioGRID) [PMID 34709727]; ARPC3 (BioGRID) [PMID 34709727]; ARPC4 (BioGRID) [PMID 34709727]; ASIC1 (BioGRID) [PMID 34709727]; ATAD3A (BioGRID) [PMID 34709727].
CLEC4D interacts with ATIC (BioGRID) [PMID 34709727]; ATP6AP1 (BioGRID) [PMID 34709727]; ATP6AP2 (BioGRID) [PMID 34709727]; ATP6V1F (BioGRID) [PMID 34709727]; ATPAF2 (BioGRID) [PMID 34709727]; AUP1 (BioGRID) [PMID 34709727]; BANF1 (BioGRID) [PMID 34709727]; BTF3 (BioGRID) [PMID 34709727]; BYSL (BioGRID) [PMID 34709727]; CALM1 (BioGRID) [PMID 34709727]; CALM2 (BioGRID) [PMID 34709727]; CALM3 (BioGRID) [PMID 34709727]; CALR (BioGRID) [PMID 34709727]; CALU (BioGRID) [PMID 34709727]; CAPZA2 (BioGRID) [PMID 34709727]; CBR1 (BioGRID) [PMID 34709727]; CCDC47 (BioGRID) [PMID 34709727]; CDH2 (BioGRID) [PMID 34709727]; CDH3 (BioGRID) [PMID 34709727]; CDK5RAP3 (BioGRID) [PMID 34709727]; CENPV (BioGRID) [PMID 34709727]; CKAP4 (BioGRID) [PMID 34709727]; CLCC1 (BioGRID) [PMID 34709727]; CLEC4E (BioGRID) [PMID 34709727]; CLGN (BioGRID) [PMID 34709727].
CLEC4D interacts with CLIC1 (BioGRID) [PMID 34709727]; CLIC4 (BioGRID) [PMID 34709727]; CLPTM1 (BioGRID) [PMID 34709727]; CLPX (BioGRID) [PMID 34709727]; CLTA (BioGRID) [PMID 34709727]; CNBP (BioGRID) [PMID 34709727]; CNP (BioGRID) [PMID 34709727]; CPD (BioGRID) [PMID 34709727]; CTNNA1 (BioGRID) [PMID 34709727]; CUL2 (BioGRID) [PMID 34709727]; CYB5R3 (BioGRID) [PMID 34709727]; DARS1 (BioGRID) [PMID 34709727]; DDOST (BioGRID) [PMID 34709727]; DDRGK1 (BioGRID) [PMID 34709727]; DDX19A (BioGRID) [PMID 34709727]; DDX39B (BioGRID) [PMID 34709727]; DHCR7 (BioGRID) [PMID 34709727]; DHRS7 (BioGRID) [PMID 34709727]; DKC1 (BioGRID) [PMID 34709727]; DLAT (BioGRID) [PMID 34709727]; DNAH10 (BioGRID) [PMID 34709727]; DNAJB11 (BioGRID) [PMID 34709727]; DNM2 (BioGRID) [PMID 34709727]; DOP1B (BioGRID) [PMID 34709727]; DSC3 (BioGRID) [PMID 34709727].
CLEC4D interacts with EFHD1 (BioGRID) [PMID 34709727]; EIF2AK3 (BioGRID) [PMID 34709727]; EMC1 (BioGRID) [PMID 34709727]; EMC2 (BioGRID) [PMID 34709727]; EMC3 (BioGRID) [PMID 34709727]; EMC8 (BioGRID) [PMID 34709727]; EPCAM (BioGRID) [PMID 34709727]; EPHA7 (BioGRID) [PMID 34709727]; EPPK1 (BioGRID) [PMID 34709727]; ERLIN2 (BioGRID) [PMID 34709727]; ESYT1 (BioGRID) [PMID 34709727]; FLOT2 (BioGRID) [PMID 34709727]; FMC1 (BioGRID) [PMID 34709727]; FMR1 (BioGRID) [PMID 34709727]; FXR2 (BioGRID) [PMID 34709727]; GLO1 (BioGRID) [PMID 34709727]; GNAI1 (BioGRID) [PMID 34709727]; GNAI3 (BioGRID) [PMID 34709727]; GNAS (BioGRID) [PMID 34709727]; GNB1 (BioGRID) [PMID 34709727]; GNB2 (BioGRID) [PMID 34709727]; GNG12 (BioGRID) [PMID 34709727]; GOLGB1 (BioGRID) [PMID 34709727]; GOPC (BioGRID) [PMID 34709727]; GORASP2 (BioGRID) [PMID 34709727].
CLEC4D interacts with GPI (BioGRID) [PMID 34709727]; GRWD1 (BioGRID) [PMID 34709727]; HADHA (BioGRID) [PMID 34709727]; HADHB (BioGRID) [PMID 34709727]; HBD (BioGRID) [PMID 34709727]; HGS (BioGRID) [PMID 34709727]; HLA-A (BioGRID) [PMID 34709727]; HLA-B (BioGRID) [PMID 34709727]; HLA-C (BioGRID) [PMID 34709727]; HS6ST2 (BioGRID) [PMID 34709727]; HSD17B12 (BioGRID) [PMID 34709727]; HYOU1 (BioGRID) [PMID 34709727]; IGF2BP2 (BioGRID) [PMID 34709727]; IGF2R (BioGRID) [PMID 34709727]; IMMT (BioGRID) [PMID 34709727]; IPO4 (BioGRID) [PMID 34709727]; IPO5 (BioGRID) [PMID 34709727]; IQGAP1 (BioGRID) [PMID 34709727]; ITGB1 (BioGRID) [PMID 34709727]; ITM2B (BioGRID) [PMID 34709727]; ITM2C (BioGRID) [PMID 34709727]; JAGN1 (IntAct/BioGRID) [PMID 32296183]; JPH1 (BioGRID) [PMID 34709727]; KARS1 (BioGRID) [PMID 34709727]; KCMF1 (BioGRID) [PMID 34709727].
CLEC4D interacts with KIAA0319L (BioGRID) [PMID 34709727]; KIF23 (BioGRID) [PMID 34709727]; KTN1 (BioGRID) [PMID 34709727]; LAMP1 (BioGRID) [PMID 34709727]; LANCL1 (BioGRID) [PMID 34709727]; LIG3 (BioGRID) [PMID 34709727]; LIMA1 (BioGRID) [PMID 34709727]; LMNB2 (BioGRID) [PMID 34709727]; LNPK (BioGRID) [PMID 34709727]; LONP1 (BioGRID) [PMID 34709727]; LRIG1 (BioGRID) [PMID 34709727]; LRIG2 (BioGRID) [PMID 34709727]; LRRC59 (BioGRID) [PMID 34709727]; LRRC8A (BioGRID) [PMID 34709727]; LSG1 (BioGRID) [PMID 34709727]; M6PR (BioGRID) [PMID 34709727]; MET (BioGRID) [PMID 34709727]; MMGT1 (BioGRID) [PMID 34709727]; MOSPD2 (BioGRID) [PMID 34709727]; MPDU1 (BioGRID) [PMID 34709727]; MRPL11 (BioGRID) [PMID 34709727]; MSH3 (BioGRID) [PMID 34709727]; MYH10 (BioGRID) [PMID 34709727]; MYH14 (BioGRID) [PMID 34709727]; MYH9 (BioGRID) [PMID 34709727].
CLEC4D interacts with MYO18A (BioGRID) [PMID 34709727]; MYO1B (BioGRID) [PMID 34709727]; MYO1C (BioGRID) [PMID 34709727]; MYO1D (BioGRID) [PMID 34709727]; MYO5A (BioGRID) [PMID 34709727]; MYO6 (BioGRID) [PMID 34709727]; NAMPT (BioGRID) [PMID 34709727]; NBR1 (BioGRID) [PMID 34709727]; NDUFA4 (BioGRID) [PMID 34709727]; NOC2L (BioGRID) [PMID 34709727]; NTPCR (BioGRID) [PMID 34709727]; NUP93 (BioGRID) [PMID 34709727]; OPA1 (BioGRID) [PMID 34709727]; OSBPL8 (BioGRID) [PMID 34709727]; P4HA1 (BioGRID) [PMID 34709727]; PABPN1 (BioGRID) [PMID 34709727]; PCDH19 (BioGRID) [PMID 34709727]; PCDHGB5 (BioGRID) [PMID 34709727]; PDCD6IP (BioGRID) [PMID 34709727]; PDHA1 (BioGRID) [PMID 34709727]; PDIA4 (BioGRID) [PMID 34709727]; PDZD8 (BioGRID) [PMID 34709727]; PELP1 (BioGRID) [PMID 34709727]; PFKL (BioGRID) [PMID 34709727]; PFKP (BioGRID) [PMID 34709727].
CLEC4D interacts with PGRMC1 (BioGRID) [PMID 34709727]; PLD3 (BioGRID) [PMID 34709727]; POLDIP3 (BioGRID) [PMID 34709727]; POR (BioGRID) [PMID 34709727]; PPA1 (BioGRID) [PMID 34709727]; PPP1R9B (BioGRID) [PMID 34709727]; PREB (BioGRID) [PMID 34709727]; PRKDC (BioGRID) [PMID 34709727]; PTGES3 (BioGRID) [PMID 34709727]; PTPN1 (BioGRID) [PMID 34709727]; RAB10 (BioGRID) [PMID 34709727]; RAB11A (BioGRID) [PMID 34709727]; RAB18 (BioGRID) [PMID 34709727]; RAB1B (BioGRID) [PMID 34709727]; RAB6A (BioGRID) [PMID 34709727]; RAB8A (BioGRID) [PMID 34709727]; RACGAP1 (BioGRID) [PMID 34709727]; RBM14 (BioGRID) [PMID 34709727]; RBM15 (BioGRID) [PMID 34709727]; RBM33 (BioGRID) [PMID 34709727]; RCN1 (BioGRID) [PMID 34709727]; RPA1 (BioGRID) [PMID 34709727]; RPA2 (BioGRID) [PMID 34709727]; RPN1 (BioGRID) [PMID 34709727]; RPN2 (BioGRID) [PMID 34709727].
CLEC4D interacts with RRM2B (BioGRID) [PMID 34709727]; SAFB (BioGRID) [PMID 34709727]; SAR1A (BioGRID) [PMID 34709727]; SEC16A (BioGRID) [PMID 34709727]; SEC22B (BioGRID) [PMID 34709727]; SEC23A (BioGRID) [PMID 34709727]; SEC23B (BioGRID) [PMID 34709727]; SEC24A (BioGRID) [PMID 34709727]; SEC24B (BioGRID) [PMID 34709727]; SLC25A11 (BioGRID) [PMID 34709727]; SLC25A13 (BioGRID) [PMID 34709727]; SLC7A5 (BioGRID) [PMID 34709727]; SLIT2 (BioGRID) [PMID 34709727]; SMPD4 (BioGRID) [PMID 34709727]; SPINT2 (BioGRID) [PMID 34709727]; SPTAN1 (BioGRID) [PMID 34709727]; SPTBN2 (BioGRID) [PMID 34709727]; SRP9 (BioGRID) [PMID 34709727]; SRPRA (BioGRID) [PMID 34709727]; SSRP1 (BioGRID) [PMID 34709727]; STAM2 (BioGRID) [PMID 34709727]; STBD1 (BioGRID) [PMID 34709727]; SUPT16H (BioGRID) [PMID 34709727]; SYNE1 (BioGRID) [PMID 34709727]; SYNE2 (BioGRID) [PMID 34709727].
CLEC4D interacts with TFAM (BioGRID) [PMID 34709727]; TFRC (BioGRID) [PMID 34709727]; TMEM199 (BioGRID) [PMID 34709727]; TMEM30A (BioGRID) [PMID 34709727]; TMEM59 (BioGRID) [PMID 34709727]; TMEM87A (BioGRID) [PMID 34709727]; TMOD2 (BioGRID) [PMID 34709727]; TMOD3 (BioGRID) [PMID 34709727]; TMX1 (BioGRID) [PMID 34709727]; TNFRSF10B (BioGRID) [PMID 34709727]; TNPO1 (BioGRID) [PMID 34709727]; TOP2A (BioGRID) [PMID 34709727]; TP53 (BioGRID) [PMID 34709727]; TPM1 (BioGRID) [PMID 34709727]; TPM4 (BioGRID) [PMID 34709727]; TRIM13 (BioGRID) [PMID 34709727]; TRIP11 (BioGRID) [PMID 34709727]; TRPM7 (BioGRID) [PMID 34709727]; TUFM (BioGRID) [PMID 34709727]; TWF1 (BioGRID) [PMID 34709727]; U2AF1 (BioGRID) [PMID 34709727]; UBR4 (BioGRID) [PMID 34709727]; UBXN4 (BioGRID) [PMID 34709727]; UCHL1 (BioGRID) [PMID 34709727]; VDAC1 (BioGRID) [PMID 34709727].
CLEC4D interacts with VDAC2 (BioGRID) [PMID 34709727]; VDAC3 (BioGRID) [PMID 34709727]; VEZT (BioGRID) [PMID 34709727]; VMA21 (BioGRID) [PMID 34709727]; WDR1 (BioGRID) [PMID 34709727]; XPO5 (BioGRID) [PMID 34709727]; XRCC1 (BioGRID) [PMID 34709727]; XRCC5 (BioGRID) [PMID 34709727]; YARS1 (BioGRID) [PMID 34709727]; YTHDF1 (BioGRID) [PMID 34709727]; YTHDF2 (BioGRID) [PMID 34709727]; YTHDF3 (BioGRID) [PMID 34709727]; ZDHHC22 (IntAct/BioGRID) [PMID 32296183].